Organism: Homo sapiens
Source: Harmonizome dataset DEPOD Substrates of Phosphatases
Set type: phosphatase
Association: substrate-phosphatase associations from curation of literature and protein informatics databases
Measurement: association by data aggregation

Genes (1):
CDK1

Set: CDC25C
cell division cycle 25C. This gene is highly conserved during evolution and it plays a key role in the regulation of cell division. The encoded protein is a tyrosine phosphatase and belongs to the Cdc25 phosphatase family. It directs dephosphorylation of cyclin B-bound CDC2 and triggers entry into mitosis. It is also thought to suppress p53-induced growth arrest. Multiple alternatively spliced transcript variants of this gene have been described, however, the full-length nature of many of them is not known. [provided by RefSeq, Jul 2008] (NCBI Entrez Gene Database, 995)
Link: http://www.koehn.embl.de/depod/showp.php?gene=CDC25C
